Pterin-4 alpha-carbinolamine dehydratase deficiency ORPHA:1578
Homo sapiens, Enrichr library Orphanet Augmented 2021

Set type: genes associated with a disease
Resource: http://www.orphadata.org/

Genes (101):
- SDSL (serine dehydratase like)
- TMEM14C (transmembrane protein 14C)
- GOT1 (glutamic-oxaloacetic transaminase 1)
- VDAC1 (voltage dependent anion channel 1)
- PSMB5 (proteasome 20S subunit beta 5)
- NDUFB9 (NADH:ubiquinone oxidoreductase subunit B9)
- REEP6 (receptor accessory protein 6)
- C1orf53 (chromosome 1 open reading frame 53)
- COX5A (cytochrome c oxidase subunit 5A)
- AHCY (adenosylhomocysteinase)
- CYC1 (cytochrome c1)
- ALDH1B1 (aldehyde dehydrogenase 1 family member B1)
- PEBP1 (phosphatidylethanolamine binding protein 1)
- PEMT (phosphatidylethanolamine N-methyltransferase)
- COX6A1 (cytochrome c oxidase subunit 6A1)
- MRPS7 (mitochondrial ribosomal protein S7)
- TMEM54 (transmembrane protein 54)
- PRDX1 (peroxiredoxin 1)
- CISD3 (CDGSH iron sulfur domain 3)
- MRPL12 (mitochondrial ribosomal protein L12)
- SPR (sepiapterin reductase)
- PDZD11 (PDZ domain containing 11)
- MMP15 (matrix metallopeptidase 15)
- MRPL58 (mitochondrial ribosomal protein L58)
- SHB (SH2 domain containing adaptor protein B)
- NUDT8 (nudix hydrolase 8)
- MRPL43 (mitochondrial ribosomal protein L43)
- ATP5F1B (ATP synthase F1 subunit beta)
- BCAT2 (branched chain amino acid transaminase 2)
- HSD17B10 (hydroxysteroid 17-beta dehydrogenase 10)
- NDUFB4 (NADH:ubiquinone oxidoreductase subunit B4)
- PCBD1 (pterin-4 alpha-carbinolamine dehydratase 1)
- MRPL17 (mitochondrial ribosomal protein L17)
- SLC25A10 (solute carrier family 25 member 10)
- BANF1 (barrier to autointegration nuclear assembly factor 1)
- LTAP1 (lipid transport auxiliary protein 1)
- STOML2 (stomatin like 2)
- MRPS2 (mitochondrial ribosomal protein S2)
- TUFM (Tu translation elongation factor, mitochondrial)
- GSS (glutathione synthetase)
- GOT2 (glutamic-oxaloacetic transaminase 2)
- COQ9 (coenzyme Q9)
- ATP5PF (ATP synthase peripheral stalk subunit F6)
- DCXR (dicarbonyl and L-xylulose reductase)
- UQCRC1 (ubiquinol-cytochrome c reductase core protein 1)
- MTX2 (metaxin 2)
- STRA13
- NSDHL (NAD(P) dependent 3-beta-hydroxysteroid dehydrogenase NSDHL)
- COPRS (coordinator of PRMT5 and differentiation stimulator)
- ECI1 (enoyl-CoA delta isomerase 1)
- DNPH1 (2'-deoxynucleoside 5'-phosphate N-hydrolase 1)
- MRPL40 (mitochondrial ribosomal protein L40)
- PHYH (phytanoyl-CoA 2-hydroxylase)
- HIBADH (3-hydroxyisobutyrate dehydrogenase)
- HSPE1 (heat shock protein family E (Hsp10) member 1)
- NR2F6 (nuclear receptor subfamily 2 group F member 6)
- ISOC2 (isochorismatase domain containing 2)
- NDUFA8 (NADH:ubiquinone oxidoreductase subunit A8)
- DCTPP1 (dCTP pyrophosphatase 1)
- POLD2 (DNA polymerase delta 2, accessory subunit)
- ATP5MC1 (ATP synthase membrane subunit c locus 1)
- TMEM205 (transmembrane protein 205)
- NDUFC2 (NADH:ubiquinone oxidoreductase subunit C2)
- POLDIP2 (DNA polymerase delta interacting protein 2)
- MRPS35 (mitochondrial ribosomal protein S35)
- COA3 (cytochrome c oxidase assembly factor 3)
- PHB1 (prohibitin 1)
- COA4 (cytochrome c oxidase assembly factor 4 homolog)
- ECHS1 (enoyl-CoA hydratase, short chain 1)
- MRPL27 (mitochondrial ribosomal protein L27)
- RIDA (reactive intermediate imine deaminase A)
- MDH2 (malate dehydrogenase 2)
- PRDX3 (peroxiredoxin 3)
- PSMD8 (proteasome 26S subunit, non-ATPase 8)
- PRDX4 (peroxiredoxin 4)
- FH (fumarate hydratase)
- YIF1A (Yip1 interacting factor homolog A, membrane trafficking protein)
- NME2 (NME/NM23 nucleoside diphosphate kinase 2)
- MTCH2 (mitochondrial carrier 2)
- UQCRQ (ubiquinol-cytochrome c reductase complex III subunit VII)
- PXMP2 (peroxisomal membrane protein 2)
- NDUFB10 (NADH:ubiquinone oxidoreductase subunit B10)
- NDUFAB1 (NADH:ubiquinone oxidoreductase subunit AB1)
- ACY1 (aminoacylase 1)
- PPIC (peptidylprolyl isomerase C)
- MRPL51 (mitochondrial ribosomal protein L51)
- MRPL14 (mitochondrial ribosomal protein L14)
- ATP5MF (ATP synthase membrane subunit f)
- KDELR2 (KDEL endoplasmic reticulum protein retention receptor 2)
- MRPL37 (mitochondrial ribosomal protein L37)
- MRPL24 (mitochondrial ribosomal protein L24)
- SFXN4 (sideroflexin 4)
- NAXE (NAD(P)HX epimerase)
- MRPL15 (mitochondrial ribosomal protein L15)
- TMEM141 (transmembrane protein 141)
- ATP5F1C (ATP synthase F1 subunit gamma)
- COPZ1 (coat protein complex I subunit zeta 1)
- TMEM147 (transmembrane protein 147)
- PHPT1 (phosphohistidine phosphatase 1)
- COX8A (cytochrome c oxidase subunit 8A)
- ATP5MC3 (ATP synthase membrane subunit c locus 3)
